Organism: Homo sapiens
Source: Enrichr library ARCHS4 TFs Coexp
Set type: genes whose expression correlates most with the named gene across public RNA-seq samples
Resource: http://amp.pharm.mssm.edu/archs4

Genes (299):
MTOR, POLE, RCC2, RNF40, PLXNA1, ALYREF, CTB-50L17.10, SBF1, SETD1A, ACIN1, DDX42, SSRP1, MFN2, CHD4, MYBL2, PPP1R14B, INTS1, ATAD3A, SF1, POLR1A, KMT2B, HYOU1, TRRAP, SRRM2, SMPD4,
H2AX, SF3A1, PRKCSH, PGAM5, UBTF, UBE2M, IRAK1, NOMO2, RAI1, NSD2, NPLOC4, CPSF1, PRKDC, POLRMT, CHD8, CENPB, CDK12, MCM3AP, DHX38, PKM, DVL3, FUBP3, PIK3R2, ACLY, ATXN7L3,
REXO1, AARS1, NCOR2, LRFN4, EPHB4, FOXP4, RNF187, GANAB, LMNB2, HDLBP, CAD, TCF3, MTA2, UBR4, HNRNPL, PYCR1, YBX1, BLTP2, TCF20, TEX261, BAG6, FOXM1, EEF2, SREBF2, ZNF282,
TCOF1, CHERP, HNRNPUL2-BSCL2, NOC2L, IRF2BP1, CLUH, TBC1D9B, SAPCD2, HTT, ESPL1, RCC1, INPPL1, GIT1, SLC4A2, ARHGAP35, SMARCD2, CNOT3, GBF1, SYMPK, UBFD1, THOP1, POLR2A, ILF3, ATP2A2, MDC1,
FKBP4, BCOR, ATXN2L, FASN, DAG1, CLPTM1L, HNRNPAB, NUP210, NACC1, ASXL1, PTBP1, SMG5, MYBBP1A, CCAR2, LARP1, KLHL17, PRPF8, ACACA, CAPN15, UPF1, NEURL4, AHCY, KHSRP, CCDC85C, NUP205,
TBC1D10B, AP3D1, FBXL19, SEC16A, IQGAP3, POM121C, RECQL4, IPO4, FGFRL1, TMEM63B, ZC3H7B, EIF4G1, UBAP2L, MKI67, INCENP, GNB1, LONP1, SEPTIN9, SENP3, CSNK1E, PIP5K1A, TICRR, DHX37, MAST2, QSOX2,
NUMA1, DLST, SNRNP200, ERF, KDM5C, PRRC2B, APH1A, DDB1, MTA1, CDT1, TNPO2, AKT1S1, HUWE1, STIP1, ZNF598, BOP1, NOP14, TBC1D16, HMGXB3, TTLL12, XPO5, NOP9, ADIPOR2, CPSF7, WDR5,
RABL6, TRAF7, TRIM28, EIF3B, SZRD1, UBQLN4, PIEZO1, SLC25A10, URB1, RPTOR, CARM1, SF3B3, KLC2, GATAD2A, PPP5C, SPINDOC, ILRUN, ZNF512B, B4GALT2, BAZ2A, CERS2, KMT2D, SLC7A1, URB2, SLC1A5,
SUPT6H, U2AF2, HNRNPUL1, NUP188, RAD23B, NMT1, SLC39A7, CDK16, PABPC4, PES1, STRN4, DOT1L, SRRT, SCAF1, MEN1, CIZ1, CDC42BPB, ZNF768, NCAPD2, ATN1, GCN1, HCFC1, HDGF, PRR12, ARHGDIA,
NELFB, FUS, E2F1, PCNX3, KPNB1, MBD3, PSMD3, SRCAP, RAVER1, ZNF664, FAM168B, ANKRD52, IPO7, JPT2, TAF15, LZTS2, DDX54, TRAP1, TAOK2, PDCD11, CALR, SF3B2, ACTN4, AKT1, ABL1,
NOMO1, RANGAP1, MAZ, PPP6R1, ARFGAP1, UBE3C, PRPF19, P4HB, REPIN1, USP5, DIDO1, DUS1L, UBE2O, SND1, GTF3C1, SCARB1, DAZAP1, AL589743.1, MOGS, SMARCD1, ENTR1, BRD2, CNOT1, UBA1, POM121,
CHAF1A, MCM2, EDC4, UBE2S, ZNF777, SCRIB, VARS1, DVL1, KIFC1, NFE2L1, AXIN1, PLCG1, NUP153, ITPR3, TOMM40, HIRA, ZBTB12, MPRIP, WIZ, SCYL1, FBRSL1, FZR1, LMNB1, USP36

Gene set: FOXK2 human tf ARCHS4 coexpression
